Gene set: NCIH2347
Species: Homo sapiens
Database: Harmonizome dataset CCLE Cell Line Gene Expression Profiles
Set type: cell line
Association: gene-cell line associations by differential expression of gene across cell lines
Measurement: gene expression by microarray

High expression (214):
LOC375196, RABGGTA, PEX5L-AS2, TCP11, SNTN, EPHX3, TCAIM, NME6, SFTPA2, APOBEC3A, SCGB3A1, PDLIM2, KCNS1, TRIM59, IL37, HEMK2, TSACC, CNTD1, TEX15, GMFB, CPSF4, SGMS2, RAB5A, LMO7, KLHL35,
KBTBD12, PCBD2, ORMDL2, TDRD10, FAM187B, CRB3, ZCWPW1, MAS1, CLCF1, TRIM54, ALOX15B, KLC3, TMEM171, DUSP7, SFTA2, LINC01587, PRKCZ, NCAPG, MAPKAPK3, NKX2-1-AS1, SHE, CRACR2A, GARIN5B, LOC340017, FLJ23867,
PGBD5, GTPBP8, IL33R, VARS2, MEI1, COA8, DYNLL2, OXT, LOC100505658, TTC9, CYP7B1, RAB27B, KLHL18, MOCS2, TRAV34, ADAMTSL5, BTF3, IL27RA, SDSL, BTC, ADGRF1, LAMC2, SFTPB, GRHL3, RASGRF1,
CSF2, SLC25A46, UTP15, PPP4R2, NR3C2, WFDC3, PPP2R3A, CCDC196, NAPSA, C3orf52, HS3ST1, OR5AK4P, NEDD8, APOBEC3D, TNFRSF10C, S100A5, CINP, LHX6, INGX, STEAP4, MAP3K9, C1orf116, DUSP13B, SDR16C5, ZPBP2,
DUSP10, ZNF695, ARL9, SCEL, SUMO3, VSIG1, ERCC8, FOXE1, OR51I2, OIT3, SPESP1, UMODL1-AS1, C1orf220, TRIM8, HSBP1L1, MAPK13, MMP9, UBE2K, GALNT5, WFDC11, MBOAT2, NOP9, PEX26, MROH1, LETM2,
PTPMT1, SLC22A13, ABCA17P, SLC34A2, PLCZ1, C6orf52, HOPX, LOC100507217, NDUFS4, IL36RN, DEPDC1B, POC5, NKX2-8, OR2C3, CAPN2, PCDHGB6, NKAIN3, GZMH, GIN1, ZNF718, SMPDL3B, SMIM15, IGFL2, CCNB1, RASSF10,
LOC100130548, KCNA7, KHDC1L, MTMR14, ADORA2A-AS1, ATL3, SLC30A1, MARVELD2, SLC16A9, SLC6A14, CHMP2B, NAT1, CLTB, PRMT9, STAG3, RASA1, LOC286178, ZNF90, BNIP1, RITA1, MERTK, ACOXL, ASL, SPRING1, PRR18,
LOC100506882, ZDHHC16, RAB15, SHCBP1L, ANAPC10, TBC1D26, FAXDC2, HRH1, DIMT1, LOC100652770, MYO6, ZMYND12, POU2F3, DTHD1, ZNF430, IQCF1, GMPPB, LOC284788, TNNC2, DUSP12, CST6, OTUB2, KRTAP4-7, IDNK, G0S2,
RPP14, MRPL3, DUSP14, TAS2R9, CDKL2, BHMT2, SDAD1, ARHGEF26-AS1, CLDN23, MAT1A, ERVMER34-1, KRTAP3-1, ACAA1, NHEG1

Low expression (158):
KATNIP, RNPS1, SRRM5, CFDP1, VPS53, EPX, RNF20, ENKD1, GABARAPL2, SLITRK1, PIGU, SPCS2, PREP, DMAC1, IFT172, RAB11FIP3, H4C4, SLC25A53, ANKRD13B, CLASP1, DHODH, MAST1, ZNF594, LOXHD1, REV3L,
DNAJC14, CNOT11, CCDC152, RBM10, ZBTB5, FTO, NFATC3, RBMY2FP, KYAT1, ALKBH5, LINC00051, SH2B1, LOC100289495, SHPRH, RRN3, AHI1, COG7, LOC100506459, RTF1, PRRC2B, TEKT2, ADAM32, PAN2, DBT, SEC63,
CDC37L1, ACTL8, PSME3IP1, LOH12CR2, PHAF1, PAFAH1B1, RFXAP, PREPL, IFT140, GLI1, ZNF768, ZNF513, MTRES1, GABRA3, USP31, C4orf17, RIC1, RANBP10, ERCC4, LINGO1, TTBK2, PARN, UBFD1, CIAO1, ZNF597,
PLPP6, HOXA3, PPP1R37, LOC283588, UHRF2, RNF40, TTPA, MATCAP1, SPG11, SPNS1, MARF1, ODF2, NCOR1, TEX36, SMU1, CBFA2T2, DPY19L3, VPS39, SPAST, HS2ST1, TCF12, CBFB, R3HDM2, PYY2, NCOA5,
RGL4, MPV17, RBM8A, CSF3, SPG7, CHD6, COA5, MAP1LC3B, CHPT1, HAPSTR1, BRD7, SMG1, SEMA3D, ARID1B, MAN1B1, BRD10, WDR59, DICER1-AS1, SERAC1, TBP, NAA60, LCMT1, LEMD2, TRRAP, COQ9,
CABIN1, SPATS2, KCMF1, SMG6, OSTM1, MBTPS1, VPS13C, LRRC8D, RUSF1, SCGB1D2, SFRP2, NCBP1, MLLT11, MAP3K7, NXPH1, CDK19, SMOC2, HTR6, UBE2R2, AHSA2P, HMG20A, EEF2K, GPR45, RBM4B, PEX11B,
SOS1, LYRM7, WDR24, LINC00294, TULP4, ATMIN, GIGYF2, ASF1A
